Compound: PD228852
Species: Homo sapiens
Database: Probes & Drugs

Targets (10):
- PHKA2 (phosphorylase kinase regulatory subunit alpha 2): biochemical pActivity 5.1
- FBXO3 (F-box protein 3): biochemical pActivity 4.65
- PKM (pyruvate kinase M1/2): biochemical pActivity 4.6
- BLM (BLM RecQ like helicase): biochemical pActivity 4.45
- FFP: biochemical pActivity 4.4
- GAA (alpha glucosidase): biochemical pActivity 4.75
- POLB (DNA polymerase beta): biochemical pActivity 4.3
- MAPT (microtubule associated protein tau): biochemical pActivity 5.45
- HPGD (15-hydroxyprostaglandin dehydrogenase): biochemical pActivity 4.6
- IMPA1 (inositol monophosphatase 1): biochemical pActivity 4.9
